microRNA set: GO0030520 intracellular estrogen receptor signaling pathway
Species: Homo sapiens
Database: miEAA, miRWalk GO mature

microRNAs (61):
hsa-miR-98-5p, hsa-miR-10a-5p, hsa-miR-138-5p, hsa-miR-1-3p, hsa-miR-30c-5p, hsa-miR-181a-5p, hsa-miR-19a-3p, hsa-miR-20b-5p, hsa-miR-331-3p, hsa-miR-361-5p, hsa-miR-320d, hsa-let-7e-5p, hsa-miR-186-5p, hsa-miR-18a-3p, hsa-miR-335-5p, hsa-miR-744-5p, hsa-miR-19b-3p, hsa-miR-22-3p, hsa-miR-877-3p, hsa-miR-23b-3p, hsa-miR-26a-5p, hsa-miR-92a-3p, hsa-miR-214-3p, hsa-miR-324-3p, hsa-miR-30a-5p,
hsa-miR-26b-5p, hsa-miR-18a-5p, hsa-miR-296-3p, hsa-miR-218-5p, hsa-miR-23a-3p, hsa-miR-29b-3p, hsa-miR-206, hsa-miR-32-5p, hsa-miR-92b-3p, hsa-miR-374b-5p, hsa-miR-423-5p, hsa-miR-484, hsa-miR-125a-5p, hsa-miR-101-3p, hsa-miR-331-5p, hsa-miR-221-3p, hsa-miR-33a-5p, hsa-miR-192-5p, hsa-miR-30b-5p, hsa-miR-222-3p, hsa-miR-498-5p, hsa-miR-130a-3p, hsa-miR-181b-5p, hsa-miR-18b-5p, hsa-miR-193b-3p,
hsa-miR-760, hsa-miR-16-5p, hsa-miR-1229-3p, hsa-let-7a-5p, hsa-miR-224-5p, hsa-miR-302c-3p, hsa-miR-9-5p, hsa-miR-181a-2-3p, hsa-let-7c-5p, hsa-let-7b-5p, hsa-miR-615-3p
